WP_PATHOGENESIS_OF_SARS_COV_2_MEDIATED_BY_NSP9_NSP10_COMPLEX
Homo sapiens, MSigDB 2026.2.Hs, WikiPathways

Pathogenesis of SARS CoV 2 mediated by nsp9 nsp10 complex

Exact source: WP4884

Members (21):
NKRF FYN HLA-DRA CD2 MMP25 IL6 CRP CD8A CXCL8 CD247 LCK CD4 HLA-DRB5 CD3G IGLL1 CD8B LBP PRG3 ZAP70 HLA-DRB1 CD3E
